Organism: Danio rerio
Source: Alliance of Genome Resources curated wild-type expression
Aspect: zebrafish anatomy

Genes expressed here (21):
- cldnk (claudin k): (Larval:Protruding-mouth, RNA in situ) PMID:22020875; (Adult, western) PMID:22020875
- nf2a (NF2, moesin-ezrin-radixin like (MERLIN) tumor suppressor a): (Larval:Protruding-mouth, RNA in situ) PMID:39415595
- plp1b (proteolipid protein 1b): (Larval:Day 4, RNA in situ) PMID:16839543; (Larval:Day 5, RNA in situ) PMID:16839543
- nf2b (NF2, moesin-ezrin-radixin like (MERLIN) tumor suppressor b): (Larval:Protruding-mouth, RNA in situ) PMID:39415595
- vgll4b (vestigial-like family member 4b): (Larval:Protruding-mouth, RNA in situ) PMID:29454044
- fzd7b (frizzled class receptor 7b): (Larval:Day 4, RNA in situ) PMID:19595791; (Larval:Protruding-mouth, RNA in situ) PMID:19595791; 1 more
- atf5b (activating transcription factor 5b): (Larval:Day 5, RNA in situ) PMID:32663618; (Hatching:Long-pec, RNA in situ) PMID:32663618; 1 more
- mdga2a (MAM domain containing glycosylphosphatidylinositol anchor 2a): (Larval:Protruding-mouth, immunohistochemistry) PMID:25572423
- sarm1 (sterile alpha and TIR motif containing 1): (Larval:Day 5, RNA in situ) PMID:37091921
- jak2b (Janus kinase 2b): (Larval:Days 7-13, RNA in situ) PMID:10515866
- phf8 (PHD finger protein 8): (Hatching:Long-pec, RNA in situ) PMID:33330448
- fzd8a (frizzled class receptor 8a): (Larval:Day 4, RNA in situ) PMID:19595791; (Larval:Protruding-mouth, RNA in situ) PMID:19595791; 1 more
- fzd6 (frizzled class receptor 6): (Larval:Day 4, RNA in situ) PMID:19595791; (Larval:Protruding-mouth, RNA in situ) PMID:19595791; 1 more
- ruvbl2 (RuvB-like AAA ATPase 2): (Larval:Day 4, RNA in situ) PMID:23858445
- pho (phoenix): (Hatching:Long-pec, RNA in situ) PMID:19381250
- eya1 (EYA transcriptional coactivator and phosphatase 1): (Larval:Protruding-mouth, RNA in situ) PMID:33044947; (Larval:Protruding-mouth, RNA in situ) PMID:35401113; 1 more
- egr2b (early growth response 2b): (Larval:Protruding-mouth, RNA in situ) PMID:30089513; (Larval:Day 4, RNA in situ) PMID:26921650
- med13b (mediator complex subunit 13b): (Hatching:Long-pec, RNA in situ) PMID:25137640
- mbpa (myelin basic protein a): (Larval:Day 4, RNA in situ) PMID:25695270; (Larval:Day 4, RNA in situ) PMID:26921650; 8 more
- irs1 (insulin receptor substrate 1): (Larval:Protruding-mouth, RNA in situ) PMID:29390112
- sox10 (SRY-box transcription factor 10): (Larval:Protruding-mouth, RNA in situ) PMID:39415595; (Hatching:Long-pec, RNA in situ) PMID:30089513; 3 more

Further genes annotated to more specific terms (82):
il6st il6r lpar2b scn1bb cldn3c rltgr cav1 def6a dachb emx2 atp1b2b atp2b1a fat1a s100t il6 tgfb1a ndrg2 wu:fb63c04 casr fgf10a cldnb pcsk5a robo3 atoh1a cyyr1
myo7aa thraa gon4lb dre-mir-182 slc4a2b wnk1b gstp1.2 sema3d cd9a prdx2 pabpc1b rnpc3 smpx vangl2 scrib gpc4 wnt11 gmds dnmt1 stat3 six1b grhl2b cd9b neurod1 socs3a
slc71a1-1 stm spry1 scn1ba slc12a5b fndc7rs1 hspa5 cry3a khdrbs1a zfp36l1b fgfr1a lgr6 manf thoc1 rer1 fat1b ndrg3b cacna1da tmem184a cd74a tnfsf10 hdac3 cgnb tspan1 otofb
tnfrsfa bap1 klf17 prox1a slc25a3b tnfsf10l3 s1pr2

Structure: posterior lateral line
One of eight distinct lateral lines in the 4-day larva.  The posterior lateral line runs along the horizontal myoseptum from the otic vessicle to the caudal fin.  Lateral lines form a sensory system on the surface of the fish, consisting of small sensory patches (neuromasts) distributed in discrete lines over the body surface. The lateral line system is stimulated by local water displacements and vibrations, and detects propulsion of the fish through the water, as well as facilitating shoaling, prey capture, and predator and obstacle avoidance. (See Anatomical Atlas entry for lateral line by T. Whitfield.)
Identifier: ZFA:0000944
Synonyms: pll
Parent terms: is a anatomical entity; is a lateral line; part of posterior lateral line system
Child terms with annotated genes: posterior lateral line neuromast (85)
